Organism: Rattus norvegicus
Source: Gene Ontology annotations
Aspect: molecular function
Evidence codes: IBA biological aspect of ancestor; IEA electronic annotation; ISO sequence orthology; ISS sequence or structural similarity

Genes annotated directly (3):
- Cyb561 (cytochrome b-561): enables, ISO
- Cyb561d2 (cytochrome b561 family, member D2): enables, ISS; IBA; IEA; ISO
- Cybrd1 (cytochrome b reductase 1): enables, ISS; IEA; ISO

GO term: transmembrane monodehydroascorbate reductase activity
Oxidation of monodehydroascorbate outside of a membrane coupled to the reduction of L-ascorbate to monodehydro-L-ascorbate radical on the inner side of a membrane. Electrons get transferred across the membrane during the reaction.
Identifier: GO:0140575
Parent terms: is a oxidoreductase activity
